Organism: Saccharomyces cerevisiae S288C
Source: Alliance of Genome Resources disease annotations
Evidence codes: IEA electronic annotation

Associated genes (1):
- GDI1 (Gdi1p): implicated via orthology, IEA based on GDI1 (Hsa)

Further genes annotated to more specific terms (69):
- CMP2 (calcineurin catalytic subunit A)
- YVC1 (Yvc1p)
- KEX2 (kexin KEX2)
- SSA3 (Hsp70 family ATPase SSA3)
- ADE1 (phosphoribosylaminoimidazolesuccinocarboxamide synthase)
- SKM1 (putative serine/threonine protein kinase SKM1)
- LTE1 (mitotic regulator LTE1)
- SPO20 (Spo20p)
- RIM11 (serine/threonine protein kinase RIM11)
- KSS1 (mitogen-activated serine/threonine-protein kinase KSS1)
- STE20 (mitogen-activated protein kinase kinase kinase kinase STE20)
- PBS2 (mitogen-activated protein kinase kinase PBS2)
- AAT1 (aspartate transaminase AAT1)
- PHO90 (SPX domain-containing inorganic phosphate transporter)
- SSA4 (Hsp70 family chaperone SSA4)
- INM1 (inositol monophosphate 1-phosphatase INM1)
- CKA2 (casein kinase 2 catalytic subunit CKA2)
- PTC1 (type 2C protein phosphatase PTC1)
- CNA1 (calcineurin catalytic subunit A)
- JHD2 (histone demethylase)
- PHO87 (SPX domain-containing inorganic phosphate transporter)
- TOR2 (phosphatidylinositol kinase-related protein kinase TOR2)
- SEC9 (Sec9p)
- ARC40 (Arc40p)
- SCH9 (serine/threonine protein kinase SCH9)
- ABF2 (DNA-binding protein ABF2)
- AGC1 (citrin)
- PHO91 (Pho91p)
- MHT1 (S-adenosylmethionine-homocysteine S-methyltransferase MHT1)
- MRK1 (putative serine/threonine protein kinase MRK1)
- YPK3 (putative protein kinase YPK3)
- CKA1 (casein kinase 2 catalytic subunit CKA1)
- PUT1 (proline dehydrogenase)
- RHO1 (Rho family GTPase RHO1)
- SAM2 (methionine adenosyltransferase SAM2)
- BNA4 (kynurenine 3-monooxygenase)
- SSA2 (Hsp70 family chaperone SSA2)
- VPS30 (beclin 1)
- SSA1 (Hsp70 family ATPase SSA1)
- SKO1 (Sko1p)
- PAC1 (Pac1p)
- CNB1 (calcineurin regulatory subunit B)
- PLC1 (phosphatidylinositol phospholipase C)
- TOR1 (phosphatidylinositol kinase-related protein kinase TOR1)
- GLN1 (glutamate--ammonia ligase)
- SAM1 (methionine adenosyltransferase SAM1)
- NTO1 (Nto1p)
- ARP3 (actin-related protein 3)
- INM2 (inositol monophosphate 1-phosphatase INM2)
- SPT15 (TATA-binding protein)
- FMS1 (polyamine oxidase)
- RPD3 (histone deacetylase RPD3)
- BRE2 (Bre2p)
- ATP6 (F1F0 ATP synthase subunit a)
- MET13 (methylenetetrahydrofolate reductase (NAD(P)H) MET13)
- CLA4 (serine/threonine protein kinase CLA4)
- MGM1 (dynamin-related GTPase MGM1)
- PDE2 (3',5'-cyclic-nucleotide phosphodiesterase PDE2)
- MET12 (methylenetetrahydrofolate reductase (NAD(P)H) MET12)
- SET1 (histone methyltransferase SET1)
- BUD2 (GTPase-activating protein BUD2)
- BNA1 (3-hydroxyanthranilate 3,4-dioxygenase)
- UFD1 (polyubiquitin-binding protein UFD1)
- FUS3 (mitogen-activated serine/threonine-protein kinase FUS3)
- SRY1 (threo-3-hydroxy-L-aspartate ammonia-lyase SRY1)
- CTS2 (putative chitinase)
- TEP1 (putative phosphatidylinositol-3,4,5-trisphosphate 3-phosphatase)
- ATP3 (F1F0 ATP synthase subunit gamma)
- HMX1 (Hmx1p)

Disease: psychotic disorder
A cognitive disorder that involves abnormal thinking and perceptions resulting in a disconnection with reality.
Identifier: DOID:2468
Synonyms: brief reactive psychoses; brief reactive psychosis; psychoses; psychosis; psychotic disorders
Parent terms: is a cognitive disorder; is a Schizophrenia Spectrum and Other Psychotic Disorders
Child terms with annotated genes: schizophrenia (56); substance-induced psychosis (16)
